PMC3746082 F1
Homo sapiens, Enrichr library PFOCR Pathways 2023

Study: PMC3746082
Set type: genes read from a pathway figure of a published paper
Resource: https://pfocr.wikipathways.org/

Genes (12):
- DKK1 (dickkopf Wnt signaling pathway inhibitor 1)
- GRB2 (growth factor receptor bound protein 2)
- HTR2B (5-hydroxytryptamine receptor 2B)
- MGP (matrix Gla protein)
- PTH (parathyroid hormone)
- RUNX2 (RUNX family transcription factor 2)
- SMAD1 (SMAD family member 1)
- SMAD4 (SMAD family member 4)
- SMAD5 (SMAD family member 5)
- SOST (sclerostin)
- TNF (tumor necrosis factor)
- TWSG1 (twisted gastrulation BMP signaling modulator 1)
